Organism: Homo sapiens
Source: KEA3, KinomeScan library
Content: kinases bound by a drug in KINOMEscan assays

Kinases bound (48):
ABL1, ALK, CAMK2A, CAMK2G, CAMKK2, CHEK2, CSF1R, DCLK1, DCLK2, DCLK3, EPHB6, FER, FGFR4, FRK, GAK, KCC2D, KPCD1, KPCD2, KPCD3, M3K2, MAPK7, MKNK2, MYLK, NUAK1, NUAK2,
PHKG2, PIK3CD, PIK3CG, PLK1, PLK4, PTK2, PTK6, ROS1, RPS6KA1, RPS6KA2, RPS6KA6, SBK1, SBK3, STK33, STK39, TAOK1, TAOK2, TAOK3, TNK1, TNK2, TTK, ULK1, ULK2

Set: XMD8-85
